Organism: Homo sapiens
Source: Enrichr library Virus-Host PPI P-HIPSTer 2020
Set type: human proteins that interact, or are predicted to interact, with a virus or viral protein
Resource: http://phipster.org/

Genes (47):
ACTN4 ALB APP ATM ATP1B1 ATP5F1B BAG3 BRCA1 CD55 CD8A CDK2 CTNNB1 CUL1 CUL3 CXADR CYC1 EGFR ELAVL1 ESR1 EZR GRB2 HBM HDAC1 HSPA4 ING2
MSN NPM1 PLS3 POU2F1 PSMD1 RAD23B SFN SKP1 STAT3 SUMO2 TAP2 TERF2 TP53 TRIB3 UBC UBD YWHAB YWHAE YWHAG YWHAH YWHAQ YWHAZ

Gene set: Echovirus E12 polymerase, polyprotein region 11
